Organism: Homo sapiens
Source: miEAA, miRPathDB GO Biological process mature

microRNAs (1):
hsa-miR-15a-5p

microRNA set: posttranslational protein targeting to endoplasmic reticulum membrane
